Organism: Saccharomyces cerevisiae S288C
Source: Alliance of Genome Resources disease annotations
Evidence codes: IEA electronic annotation; IMP mutant phenotype; ISS sequence or structural similarity

Associated genes (14):
- CTT1 (catalase T): marker via orthology, IEA based on CAT (Hsa)
- POL2 (DNA polymerase epsilon catalytic subunit): implicated, IMP PMID:29352080; ISS based on POLE (Hsa) PMID:29352080
- CTA1 (catalase A): marker via orthology, IEA based on CAT (Hsa)
- CRM1 (exportin CRM1): marker via orthology, IEA based on XPO1 (Hsa)
- HOG1 (mitogen-activated protein kinase HOG1): marker via orthology, IEA based on MAPK14 (Hsa)
- GPX1 (glutathione peroxidase GPX1): marker via orthology, IEA based on GPX4 (Hsa)
- RNY1 (ribonuclease T2): marker via orthology, IEA based on RNASET2 (Hsa)
- PTP1 (tyrosine protein phosphatase PTP1): marker via orthology, IEA based on PTPRA (Hsa)
- NOP13 (Nop13p): marker via orthology, IEA based on HNRNPA0 (Hsa)
- GPX2 (glutathione peroxidase GPX2): marker via orthology, IEA based on GPX4 (Hsa)
- CTK1 (cyclin-dependent serine/threonine protein kinase CTK1): marker via orthology, IEA based on CDK12 (Hsa)
- MUP1 (Mup1p): marker via orthology, IEA based on SLC7A5 (Hsa)
- HYR1 (peroxiredoxin HYR1): marker via orthology, IEA based on GPX4 (Hsa)
- PTP3 (tyrosine protein phosphatase PTP3): marker via orthology, IEA based on PTPRA (Hsa), PTPRZ1 (Hsa)

Disease: gastric adenocarcinoma
A stomach carcinoma that derives from epithelial cells of glandular origin.
Identifier: DOID:3717
Synonyms: adenocarcinoma of stomach; cancer of stomach, adenocarcinoma; stomach adenocarcinoma
Parent terms: is a adenocarcinoma; is a stomach carcinoma
